# peptidyl-diphthamide metabolic process

Organism: Homo sapiens
Source: Harmonizome dataset GO Biological Process Annotations
Set type: biological process
Association: gene-biological process associations from curated gene annotations
Measurement: association by literature curation

The chemical reactions and pathways involving peptidyl-diphthamide, a modified histidine residue. (Gene Ontology, GO_0017182)

Genes (8):
DNAJC24 DPH1 DPH2 DPH3 DPH5 DPH6 DPH7 EEF2

Link: http://amigo.geneontology.org/amigo/term/GO:0017182
